Set: GOBP_CARBOHYDRATE_IMPORT_ACROSS_PLASMA_MEMBRANE
Species: Homo sapiens
Database: MSigDB 2026.2.Hs, GO biological process
Description: carbohydrate import across plasma membrane
Exact source: GO:0098704

Members (73):
GSK3A PRKCI OCLN ENPP1 APPL1 SIRT6 SLC2A4 SLC27A1 SLC2A9 TRARG1 AKT2 INSR SLC5A1 CARTPT IGF1 SLC60A2 MIR223 MIR107 ARPP19 SLC2A5 ADIPOQ SLC27A4 AKT1 SLC2A14 CLTCL1
LEP SLC25A27 SLC2A2 ACACB PTPN11 ERFE MIR103A1 PRKAG2 NFE2L2 GRB10 MIR143 IRS2 C1QTNF12 PID1 CERS1 SLC2A1 OSBPL8 RTN2 RHOQ SORBS1 SLC2A7 SLC2A11 SELENOS ZDHHC7 PTH
RAB4B ITLN1 HNF1A TNF PLA2G1B PDZK1IP1 OPN3 SLC2A3 PEA15 CAPN10 INS SLC2A10 PIK3R1 FGF19 RAP1A APPL2 SLC5A4 DHRS7C FGF21 SLC5A2 CREBL2 IRS1 POU4F2
